GO term: cell-cell junction assembly
Species: Danio rerio
Database: Gene Ontology annotations
Description: The aggregation, arrangement and bonding together of a set of components to form a junction between cells.
Identifier: GO:0007043
Synonyms: intercellular junction assembly
Parent terms: is a cell junction assembly; is a cell-cell junction organization
Child terms with annotated genes: desmosome assembly (2); gap junction assembly (1); adherens junction assembly (1); filtration diaphragm assembly (3); apical junction assembly (10); tight junction assembly (13)
Aspect: biological process
Evidence codes: IBA biological aspect of ancestor; IMP mutant phenotype

Genes annotated directly (2):
- ccm2 (CCM2 scaffold protein): acts upstream of or within, IMP PMID:19151727
- heg1 (heart development protein with EGF like domains 1): acts upstream of or within, IMP PMID:19151727

Genes annotated directly: involved in, IBA (15):
- cdh1 (cadherin 1, type 1, E-cadherin (epithelial))
- cdh12a (cadherin 12a)
- cdh12b (cadherin 12b)
- cdh15 (cadherin 15, type 1, M-cadherin (myotubule))
- cdh2 (cadherin 2, type 1, N-cadherin (neuronal))
- cdh24a (cadherin 24, type 2a)
- cdh24b (cadherin 24, type 2b)
- cdh26.1 (cadherin 26, tandem duplicate 1)
- cdh28 (cadherin 28)
- cdh5 (cadherin 5)
- cdh7a (cadherin 7a)
- cdh8 (cadherin 8)
- cdhr5-rs (cadherin-related family member 5, related sequence)
- cdhr5a (cadherin related family member 5a)
- cdhr5b (cadherin related family member 5b)

Further genes annotated to more specific terms (21):
cldn19, cldn28, cldn5b, dsc2l, dsg2.1, inf2, lsr, magi2a, marveld2a, marveld2b, nphs1, oclna, oclnb, patj, popdc1, rab13, si:ch211-250n8.1, si:ch73-61d6.3, slc39a9, tjp1b, znf703
